Fetal Development-L1-Mesothelial Cells
Homo sapiens, Enrichr library Azimuth 2023

Set type: marker genes of a cell type
Resource: https://azimuth.hubmapconsortium.org/

Genes (9):
HHIP C3 PTPRQ TFPI2 MSLN ALDH1A2 SBSPON SULF1 LINC00842
